Nuclear cataract
Homo sapiens, Enrichr library DisGeNET

Set type: genes associated with a disease
Resource: https://www.disgenet.org

Genes (32):
- LMNA (lamin A/C)
- WFS1 (wolframin ER transmembrane glycoprotein)
- CRYBB3 (crystallin beta B3)
- GJA3 (gap junction protein alpha 3)
- ERCC6 (ERCC excision repair 6, chromatin remodeling factor)
- CRYBB1 (crystallin beta B1)
- CRYAB (crystallin alpha B)
- CRYBA1 (crystallin beta A1)
- GJA8 (gap junction protein alpha 8)
- GSTO2 (glutathione S-transferase omega 2)
- CRYGC (crystallin gamma C)
- HPGDS (hematopoietic prostaglandin D synthase)
- SELENOF (selenoprotein F)
- WRN (WRN RecQ like helicase)
- BLM (BLM RecQ like helicase)
- FYCO1 (FYVE and coiled-coil domain autophagy adaptor 1)
- FTO (FTO alpha-ketoglutarate dependent dioxygenase)
- HSF4 (heat shock transcription factor 4)
- KCNAB1 (potassium voltage-gated channel subfamily A regulatory beta subunit 1)
- CHMP4B (charged multivesicular body protein 4B)
- MIP (major intrinsic protein of lens fiber)
- PRDX6 (peroxiredoxin 6)
- CRYBB2 (crystallin beta B2)
- EPHA2 (EPH receptor A2)
- NHS (NHS actin remodeling regulator)
- ELANE (elastase, neutrophil expressed)
- UNC45B (unc-45 myosin chaperone B)
- CRYGD (crystallin gamma D)
- CRYAA (crystallin alpha A)
- TGM2 (transglutaminase 2)
- BFSP1 (beaded filament structural protein 1)
- CRYBA2 (crystallin beta A2)
